# FEV (FEV transcription factor, ETS family member)

Organism: Homo sapiens
Source: ChEA3 tissue library, muscle
Content: genes co-expressed with the factor in samples of this tissue

Co-expressed genes (300):
FERD3L, CELF3, CNTNAP2, S1PR5, TAC1, EFNB1, KCNQ2, CDX2, TUBB2B, GFRA3, NR0B1, KIF5C, KLHDC8A, URAD, COL9A3, LIN28A, TLX1, PAX2, FREM1, SLC39A2, PDZD4, GALNT8, LIN28B, IGDCC3, SEPTIN6,
CELSR3, HOXB8, NUDT10, SCG2, NR5A1, EFNA2, UNC5C, IGLON5, GRIA2, FAM163B, SELENOV, LYZL1, LEF1, SFRP2, TRIB2, NRG3, PABPC1L2B, LINGO1, KDR, MDFI, HMX1, B4GALNT4, REN, WDR86, LIMD2,
GPR20, LY6H, SP6, PIEZO2, FBN3, LAMC3, SALL4, PRSS35, LRRC75B, TLE3, MEST, CPXM1, SULT4A1, DNMT3B, EVX2, ADGRB1, COL26A1, SPIN4, MMP28, KCNIP1, ADGRG6, SLC7A3, SPON1, FZD10, ACTL6B,
HOXD12, SULT1C4, LTB, CRABP2, EBF4, KIF26A, RPRM, TBXT, GNG8, DSG2, HOXB9, MCHR1, PRAC2, TSPAN11, AC078899.4, ENTPD2, RERG, HNRNPA1, AFAP1L2, KCNK5, BNIP3P9, SALL3, NUAK2, RP11-144A16.3, EVX1,
DSC2, SMO, ANOS1, FOXP4, SEPTIN3, PLPPR5, LINGO2, AP000344.4, GGT1, HOXD11, PGGHG, ZNF697, FIGNL2, ELFN1, PHF21B, C19orf84, LRFN5, RP11-1H8.6, BEND4, GULP1, FOXD2, CMTM3, MATN2, SIPA1, ZNF488,
JPH4, ENTREP2, RP11-361A23.2, TENM4, FOXA3, DLG4, HOXA1, CXCR4, SHC2, STRA6, FMO1, UNC5A, VANGL2, TSPAN18, HTR1E, CLSTN3, PELI1, CRISPLD1, IL2RB, BCRP3, TMEFF1, TVP23C-CDRT4, ALLC, MDK, MIA,
PLCG1, DTX1, ATF3, TIAM1, DPY19L3, DEF6, ROBO2, PGAP1, ATP12A, COLEC12, SLC27A3, FAM89A, NCAN, KIF21B, MAG, ENTPD3, PRAC1, SYNGAP1, CBX2, COL5A1, OXER1, DCDC2C, APOD, CNTN4, RP11-265D20.1,
PALM3, SH3BP1, ARHGAP33, ZDHHC22, EDNRA, BHLHE23, SHISAL2B, MERTK, ZNF711, RP5-1155K23.4, HIC2, HNRNPA0, CYB5A, PBX2, TNN, PTN, COL3A1, DAZ2, BIK, TAFA5, BLMH, EPHB2, RPS3A, TTLL8, INPP5F,
F7, E2F5, EVL, LRRC4C, ZIC3, FGD1, CLPSL2, PRMT2IP, ZCCHC3, RSPO4, TBX4, DLL3, MSANTD3-TMEFF1, PCGF2, KHDRBS1, TRIM71, RAC3, PPFIA3, INSRR, RP11-736N17.11, GPC6, MARCKSL1, EFS, EMID1, NLGN4X,
FGF19, SUMO2P5, SPRY4, ABCA4, NID1, SSC4D, MEX3A, EIF3E, GXYLT1, TUB, RP11-420K14.3, REM2, ITM2C, PRR35, ADGRL1, TFAP2C, B4GALT6, KIF12, NYAP1, ADAMTS20, NRM, CRHBP, SINHCAF, CNTFR, RPS6KA1,
PTPRT, TSPAN6, RYBP, IGF2BP1, SEZ6L2, SLC17A8, ZNF726, C4B, SIN3B, CTBP2, SLC16A9, TMEM221, CACNG5, ASIC2, DKKL1, GUCA1A, NSG2, LRRC3, PRPH, APBA2, ZNF74, PCDHB15, EXOC3L2, AL049829.1, TRAFD1,
LLGL1, PLAC1, SSBP3, AKAP4, GLI3, PLEKHG3, FBL, C2CD4C, PURG, SERPINB9, SLC25A6, PHC1, APCDD1, CDH24, LPAR2, TRAV18, CCNB1IP1, GPSM3, ARL5B, COL27A1, C20orf96, TCF7L1, MEIS3P2, TERF1, KCNMB4
